Organism: Saccharomyces cerevisiae S288C
Source: Gene Ontology annotations
Aspect: molecular function
Evidence codes: IBA biological aspect of ancestor; IDA direct assay; IGI genetic interaction

Genes annotated directly (2):
- KTI11 (Kti11p): enables, IDA PMID:34154323
- YFH1 (ferroxidase): enables, IDA PMID:12732649; IGI with UniProtKB:Q16595 PMID:15247478; IBA

GO term: iron chaperone activity
Directly binding to and delivering iron ions to a target protein.
Identifier: GO:0034986
Synonyms: iron carrier activity
Parent terms: is a metallochaperone activity
